Transcription factor: CEBPA (CCAAT enhancer binding protein alpha)
Species: Homo sapiens
Database: ChEA3 tissue library, osteoblast
Content: genes co-expressed with the factor in samples of this tissue

Co-expressed genes (300):
MAFB, RPL7L1P12, FZD1, ZZZ3, KLHL15, BCL2L11, RP11-432B6.1, RESF1, SOX5, RGS17, SMAD4, TMEM64, TBC1D14, SAYSD1, RMND5A, NUTM2B, EYA1, SLC44A1, TMEM33, UBC, SMO, SOX4, AKR1C1, CHI3L1, FZD3,
ECPAS, ZNF263, SNRK, GLTPD2, AKR1C3, SP3, HBP1, TSC22D1, ELF2, AC009313.2, ZNF586, SLCO4C1, PARD3, BRINP1, FBXL14, ZNF74, PTGFR, OR2A1, SMAD5, TOGARAM1, RP11-1415C14.4, ZSCAN25, ZNF879, POFUT3, ZNRF3,
AC004980.7, FBXO36, MTSS1, RP11-356C4.6, CCNJP2, SLC2A3P2, RNF144A, MCTP2, KIF27, RP11-648L3.1, KLHL21, RB1CC1, MAPK14, ZSCAN12, IRF2BP2, ZNF782, USP22, PHF3, SNX9, DUSP10, RP1-49C23.1, HIPK3, ZNF436, ZNF286A, N4BP2,
CSNK1G2P1, BBS12, C19orf67, DDX18P5, OTULIN, RP11-332O19.2, EPC2, GPC6, MTRNR2L12, DDI2, KAT14, TBC1D16, ZNF214, RP1-145M24.1, TNPO1, PHKG1, PTPRD, RP11-231N9.1, SMG1P4, ZNF510, RPL21P23, AC007899.3, LPAR6, KANSL1L, TSEN15P2,
ATMIN, BNC2, ANKRD28, GID8, CDKN1C, MYCBP2, TAF4B, TPST1, BICC1, TMEM26, SEMA4C, NUFIP2, LRATD1, RAB5CP1, MPZL1, RBM15B, CSNK1A1, ZFYVE9, DSEL, IL7, JMY, CNOT6L, DSE, RFTN2, YY1,
AMFR, AC079807.3, ICA1L, REPS1, KDR, ZNF227, ANGEL2, METTL21C, HECA, FBXL4, ZSCAN31, MKLN1, UBN1, NFATC3, FBXO21, TRIM2, RICTOR, PALS2, FHIP1A, TENM4, EVI2A, PYGO1, HSPBAP1, MED13, RP11-1042B17.2,
NUDT3, RP11-430H12.2, ZSCAN23, AC009014.3, EEF2K, H3C12, ZBTB43, NUDT4, TAS2R64P, SSU72P6, GSR, ZNF813, EPC1, STXBP5, INSYN2A, RP11-484L7.2, AHCTF1, CBR4, PCDHGA10, INSIG1, MGA, FAM216B, RP13-346H10.2, ZFAND4, RP11-532F6.2,
FMO2, ZFX, GCLC, RP11-349G13.2, TULP4, ZNF652, FAM135A, FAM53B, GGNBP1, RP11-768G7.1, FBXO32, CTNNB1, CCDC117, B3GALNT1P1, RP11-673D15.7, MTRNR2L13, AC093084.1, RNF169, RP11-475D10.5, RP11-64D22.1, OR12D3, H2BC13, SLC37A1, POLR2M, SAMD11P1,
ACAP2, H2BC10, AL358113.1, ZBTB33, RP11-177B4.1, UBR5, H2AC4, RP11-180I4.1, ANAPC10P1, AC083875.2, RPS26P5, GPBP1, OR3D1P, ZNF141, EIF4E2P1, NDUFB4P1, DDX3P2, USP3, AP000857.2, RPS3AP42, ACSL1, RP11-603K19.1, CHL1, RP11-705C15.2, IL6ST,
JOSD1, BRWD1, OMG, RP11-21M7.2, MAPK9, STAG2, KLHL8, RP11-567O18.1, TRAPPC2P2, SHPRH, KRT18P37, ZNF426, DYM, STON2, NFU1P2, RP11-317B17.4, CTA-298G8.2, AC016831.5, AK4P6, OR4P1P, RP11-1094M14.1, RP11-266I3.8, RP11-3J11.1, RP11-497J7.1, RP11-640A1.4,
RPL39P33, RP11-74D7.1, FAM133CP, RHOBTB3, BRIX1P1, KRTAP4-2, PSKH2, RP11-21G20.4, HSPA6, ZNF805, RP4-814D15.1, MTRNR2L1, AC004945.1, PDGFD, AC000367.1, HSPA7, AC013286.1, ATAD2B, SEPTIN7P6, MTRNR2L10, APOBEC2, ZBTB10, GPATCH2, SLC1A3, TAS2R30,
RP11-795J1.2, SMG1P3, RP11-182I10.2, H2AC21, GNG10P1, ZNF496, FBXO30, RP1-27C22.1, KRTAP9-12P, RAP2A, AC017104.4, TACR1, FMO3, RP11-136F16.2, RP11-277I20.2, ZSCAN29, MED13L, SLC25A47P1, CHCHD4P5, FZD5, KLHL24, PIKFYVE, RSU1P3, ANKRD16, VAPA
